cellular response to metal ion
Homo sapiens, Harmonizome dataset GO Biological Process Annotations 2015

Any process that results in a change in state or activity of a cell (in terms of movement, secretion, enzyme production, gene expression, etc.) as a result of a metal ion stimulus. (Gene Ontology, GO_0071248)

Link: http://amigo.geneontology.org/amigo/term/GO:0071248
Set type: biological process

Genes (102):
ACER1 AKR1C3 ALOX15 ALOX5AP ANK3 AOC1 AQP1 AQP2 ATP13A2 BECN1 BNIP3 BRAF CACNA1H CACYBP CALR CAMK2D CAPN3 CARF CCNB1 CD86 CDH1 CDKN1B CEBPA CHP2 CLIC4
CREB1 CRHBP CRP CYP11A1 CYP11B1 CYP11B2 CYP1A2 DMTN DPEP1 ECT2 EDN1 FABP4 FAS FBP1 FOS FOSB FSTL3 GPLD1 GRIN1 GSK3A GSN HMOX1 HSD17B1 HVCN1 ID2
IL4 IQGAP1 JUN JUNB JUND KCNA1 KCNK3 KRT10 LCE1D LIG4 LRRK2 MEF2A MEF2C MT1A MT1B MT1E MT1F MT1G MT1H MT1M MT1X MT2A MT3 MYOG NEUROD2
NFATC3 NFATC4 NPTX1 OGG1 PPARG PPIF PRKN PRNP RASA4 RASGRP2 RYR3 SCN5A SERPINF1 SHH SLC11A2 SLC25A23 SLC25A24 SLC34A1 SNCA SOD1 STAR TFAP2A TH TPH2 TSPO
WNT5A XRCC4
